Transcription factor: Klf5 (Kruppel-like transcription factor 5) (part 2 of 3)
Species: Mus musculus
Database: TFLink, small- and large-scale evidence

Targets, continued:
Zfp644, Rlf, Cand2, Gaa, Helz2, Dnajc27, Ndc1, Wdr31, Cdk8, Klk11, Vdr, Ndufaf5, St3gal6, Siae, Nutf2, Smim14, Tmc8, Usp12, Tnks, Slc25a40, Prpsap1, H1f8, Rab2a, Tgds, Cdca5,
Suv39h1, Rpl31, Ccdc126, Erh, Hectd4, Arl10, Cep55, Cry2, Tent2, Fam98a, Klra2, Slc38a8, Glud1, Plekhj1, Ubr2, Znfx1, Ypel4, Adat1, Bmp8b, Ankmy2, Cdin1, Sft2d2, Ankrd37, Ppfia4, Brwd1,
Rgcc, Rpl37a, Dtx2, Ggact, Nanp, Gbp11, Phf19, Vcpip1, Foxf2, Kras, Abcc2, Tmem209, U90926, Rab40b, Slc52a2, Stam, Riox1, Gas7, Parp4, Pola2, Timm10, Fzd7, Gm10722, Mbd5, Zfat,
Paics, Oplah, Atxn7l1, Thoc1, Spry2, Lrtm2, Mfsd2b, Ddx49, Gfm1, Wasl, Dnajc8, Mical2, Mrpl17, Prkcz, Desi2, Wtap, Snrnp35, Ntaq1, Cage1, Farsa, Wdsub1, Tcf12, Ogg1, Spns2, Cggbp1,
Efhb, Cdc37l1, Trpm7, Wnt5a, Rspo4, Guf1, Grhl2, Rsad1, Tatdn2, Ttyh1, Ecpas, Bicd2, Chchd4, Cip2a, Nkain1, Kcnh7, Ccdc77, Fbxo10, Vta1, Cfhr2, Alad, Gpr149, Ifi27l2b, Cog8, Gpc1,
Alg8, Akr1e1, Elp1, Tmco1, Adck5, Tmod4, Pik3c3, Mettl5, Snrpd1, B3gnt2, Ldah, Fbxo8, Zfp473, Pstk, Ints4, Tmem266, Rps19bp1, Cyp2s1, Ppp6r3, Ak3, Nox4, Rfesd, Rexo2, Cyp27a1, Son,
Larp4, Col13a1, Nsun4, Epop, Anxa10, Tmeff2, Kbtbd7, Lsamp, Exd2, Mtcl1, Mia3, Foxm1, Serpinb6a, Fstl5, Ttpal, Retreg1, Gal, Orm2, Sptbn4, Ankle2, Dhx36, H2ac23, Stk16, Ufc1, Rpl22,
Stat5a, Cdh3, Clip1, Cbr4, Nipsnap1, Pacsin2, Cdyl, Arhgap12, Fyco1, Mapk9, Fth1, Daam1, Wbp4, Atrnl1, N4bp2, Snw1, Myo1b, Homer1, Spata7, Cavin3, Acad9, Purg, Atp8b5, Slc72a1, Szt2,
Zfp273, Ptp4a2, Map3k20, Cldn15, Zfhx3, Kazn, Ovca2, Bmerb1, Lgals12, Lamc2, Wfs1, Hmox1, Tpra1, Cd2ap, Dhfr, 4921508M14Rik, Igsf1, Gimap1, Rfng, Pnpla7, Syce2, Flad1, Chst14, Bag3, Grk4,
Man2c1, Cdc42ep2, Sema4a, Zfp408, Sipa1l3, Tcf3, Cltc, Tnpo1, Sfswap, C9, Ap2a2, Cul5, Glp1r, Prdx1, Gstt2, Mmab, Ugt1a8, Zfp57, Megf6, Tsn, Urb2, Il3ra, Myrf, Sacm1l, Papolg,
Insig2, Lemd2, Ppm1k, Gas2, Aspscr1, Hgd, Calml4, Scaf1, Gatd1, Paip2b, H1f3, Nek1, Zfp738, Mtmr14, Vkorc1l1, Tmem40, Ncoa1, Bloc1s5, Coq6, Eapp, Morc1, 9030612E09Rik, Gda, Nanos2, Ppargc1b,
Dixdc1, Map1s, Acvr1, Poldip3, Tmem258, Afap1l1, Lactb2, Susd6, Fhod3, Upf2, Tbc1d15, Rem1, Zfp830, Cish, Ccar2, Rbm25, Stk31, Zfp398, Atp5mc3, Shisa4, Gpr75, Spg11, Grm2, Lzic, Gpbp1l1,
Pex11b, Gm10715, Eno1, Mtmr12, Ift54, Creb5, Zfand5, Cep104, Timm50, Snrnp40, Taf13, Sprr2j-ps, Vcpkmt, Cfl2, Ccne2, Eif3f, Lmf1, Zhx2, Spty2d1, Lrfn1, Tle3, Chd2, Cpped1, Epha7, Leprot,
Tmem106a, Kcnmb4, Letm2, Rnf41, Capn5, Calr4, Mdc1, Ctnnb1, Ccdc82, Sart3, Smim11, Dll3, Ccnl2, Stk25, Mettl25, Cdv3, Tmed2, Pram1, Klhl34, Cpsf3, Fam227a, Col5a1, Prmt7, Npc2, Nacc2,
Plec, Gm20696, Snu13, Spic, St13, Kif13a, Ubxn8, Tssc4, Galnt1, Nol9, Ptpra, Rabac1, Klhl9, Wdr82, Adcy7, Fam13a, Fam169a, Akap13, Plpp2, Crebzf, Ppp1r18, Ctsb, Sdc4, Fam151b, Cacnb2,
Zbtb17, Pinx1, Fgfr1, Med11, Dync1i1, Med24, Gm42957, Rnf7, Rcan1, Rpl3l, Gdf5, Cdc42se1, Stx16, Wdr36, Gucd1, Il6, Zbtb7c, Pdcd5, Mboat1, Dennd5b, Tmem120b, Hsp90aa1, Glce, Nf1, Arl4c,
Tnip1, Alkbh2, Metrnl, Smarcad1, Gnai3, Mrpl35, Snapc2, Dennd1b, Elac2, Nr1d2, Eif2s3y, Sdf2, Gm10762, B3galnt2, Cdc6, Asf1b, Ccdc88a, Chic2, Creld2, Iba57, Smarcc1, Gle1, Atp2b2, Rab3gap1, Tmem19,
Slc12a6, Nrdc, Rfc5, Snx6, Rnf138, Marcks, Iqcc, Tbc1d25, S100a4, Sdf4, Arl1, Triqk, Akr1b1, Drc8, Zfp94, Txnl4b, Mgst2, Nup214, Ankrd13c, Insm1, Zfp655, Bfar, Ass1, Kdm4c, Amd1,
Prkag3, Ankrd17, Sox11, Sidt2, Tmem35b, Zfp51, Rbm18, Fbxo32, Pde4a, Ufm1, Abi1, Stk11ip, Slc43a2, Aff4, Epb41l2, Ephb2, Nfu1, Capza2, Hnrnph1, Glt8d2, Impact, Yars1, Shoc2, Sra1, Cntrl,
Mrps27, Ago2, Cript, Cnpy4, Grk3, Pigu, Gdf6, Atxn7l3, D3Ertd751e, Mrpl34, Tnfaip6, Nop56, Sigirr, Ttc32, Ano10, Slfn2, F13a1, Nvl, Pcgf5, Iqgap3, Atad2, Lrig1, Oxct1, Lpin1, Dnajb3,
Urm1, Gm21992, Zfp106, Mfhas1, Epb41l5, Fbxw17, Rilpl2, Zfp407, Cst3, Mta2, Gm10309, Slc7a7, Hook1, Pnrc1, Me3, Slc35a4, Tbcc, Tmem185b, Fgd6, Nanog, Atxn10, Snrk, Dhx38, Pdk4, Mogs,
Rsrc1, Ftdc1, Junb, Ccdc107, Prkg2, 4933406P04Rik, Skic2, Ppp1r12c, Syndig1l, Adam17, Tmem143, Rabif, Gm6658, Dvl1, Gabpb2, Fkbp1b, Grb14, Tmem51, Map4k4, Smoc1, Vps33a, Spag9, Usp5, Tmem132a, Galk1,
Gnao1, Scara5, Dot1l, Hspb8, Psip1, Pdia5, Serpina3n, Jag1, Polr2d, Nol8, Mrpl49, Smg8, Uqcrh, Nubp2, Mcts2, Dennd6a, Map3k6, Mastl, Maff, Scoc, Grk2, Agtpbp1, Tomm20, 9130213A22Rik, Dppa2,
Adam10, Bard1, Pfkfb2, Trmt10a, Napepld, Strip1, Midn, Mlec, Copg1, Mast4, Stk11, Smagp, Acrbp, Chst8, Pcmtd1, Tnpo2, Arhgap23, Patl2, Gm11175, Dis3, Cyb5d2, Rnd2, Pdp1, Twf1, Carhsp1,
Hpd, Cep120, Rprm, Klhdc3, Zxdc, Hdc, Tbc1d32, Hmbox1, Rap2c, Uap1l1, Pold1, 2310009B15Rik, Dennd11, Med4, Cep290, Nmt1, Tnfrsf8, Mbnl1, Mdh2, Lrp5, Gltd3, Mdfic, Eef1akmt2, Fam114a1, Hspa8,
Mtg1, Alkbh5, Osbpl1a, Slc43a1, Kctd15, H1f2, Brme1, Cetn3, Ptprz1, Akt1, Capn1, Slc35d1, Kcnq2, Suco, Crlf2, Ppp2r5b, Orai1, 2700049A03Rik, Lsm14a, Prpsap2, Or5aq1, Tma16, Srp72, Lrpap1, Gsk3a,
Krt86, Cib1, Xpnpep2, Grhpr, Cdkl1, Pold2, Reps1, Dync1li2, Rnf34, Rps6ka3, Homer3, Kdm8, Gm10941, Map2k2, Slc27a2, Ctla2b, Rdh10, Abcg3, Zkscan14, Chid1, Parl, Jup, Zfp708, H2bc9, Tfrc,
Nde1, Slc25a53, Arhgef10, Trim23, Csf3, Gm28036, Hoxa7, Luzp1, Cdk5r1, Calcoco1, Rbm42, Tpr, Dipk1a, Pycr2, Lrrc61, Kif20a, 4930558K02Rik, Gfer, Hars1, Slc25a30, Mycbp2, Abcc10, Stoml1, Mfap3, Rnf4,
Scaf11, Dpp8, Anks1b, Fgfrl1, Bloc1s6, Ndufa3, Zfp493, Pdss1, Maneal, Ccl27a, Galntl5, Mapk4, Snx5, Zfp397, Crbn, Amot, Sgms2, Sec23ip, Bin1, Gtf2ird1, Nefh, Tmem161a, Slc30a9, Naxe, Tra2a,
Nol12, Frem1, Abcb6, Bcl11a, Dbr1, Tesk1, Prrc2c, Tbpl1, Phlda1, Kptn, Sptssa, Themis2, Gdf11, Celf2, Pcnx1, Igf2bp2, Snapc4, Abtb1, Ccdc71l, Ptpn12, Acbd5, Ep300, Atp8b2, Ido2, Psmg1,
Mgat3, Tmem237, Chmp5, AW551984, Fnip1, Gspt1, Gpd1l, Sptlc1, Dhx15, Bacc1, Mterf3, Tcerg1, Myo1c, Slc25a5, Qtrt2, Pten, Cdc34, Cipc, Rad52, Rreb1, Rcc2, Nucks1, Dera, Nek7, Ca9,
Rptor, Golga7, Mbip, Unc5b, Pcx, Mgst1, Krt222, Mcl1, Taf3, Rasef, Zfp457, Evc, Hsp90ab1, Mafk, Myh10, Timm17a, Chmp4c, Polq, Prdm10, Ythdc1, Pask, Arhgap27, Nup153, Tmem150a, Anp32a,
Puf60, Zfp521, Frg2f1, Tspo, Teddm2, Dhrs1, Phykpl, Nmnat3, Rplp2, Hsbp1, Fbxl3, Esp8, Ric8a, Syt14, Pole2, Sipa1l1, Slc38a12, S100a11, Trmt61a, Klhl20, Dnajc16, Cdc42ep3, Klhdc1, Sharpin, Drosha,
Aif1l, Ccdc3, D5Ertd579e, Anapc16, Pias3, Fam133b, Tmem41a, Megf11, Cox17, Fam8a1, Snx30, Dapp1, Pcyt1a, Med27, Dnaaf1, Rnase2a, Rps5, Stard3nl, Cep70, Cfap97, Zscan26, Taf11, Lcmt1, Creb1, Vps72,
Fzd2, Jam2, Ppp2r3d, Fau, Cplane1, B4galt5, Zfp101, Itgb3bp, Phf5a, Kif5b, Gm28778, Bag2, Akip1, Usp2, Acads, Tent5c, Rpap2, Rad21, Zfp827, Mindy1, Tmpo, Zfp646, Blmh, Gnpat, Mix23,
Kalrn, Nek3, Tnfsf12, Wdr37, Sik1, Atg9b, 2310057M21Rik, Adamts19, Tysnd1, Ech1, Arfgef2, Ewsr1, Eif6, Rab23, Pde4dip, Uba7, Tpgs1, Kcnh3, Trappc9, Nt5dc3, Sec24b, Spata1, Rab34, Rtkn, Ppfia3,
Cd302, Nudt21, Sort1, Mpv17, Bmx, Marchf1, Gm9936, Dynap, Pygl, Odad1, Hapln4, Mphosph10, Ttn, Ttll5, Socs2, Pop7, Fst, Samd4, Dnhd1, Rhoc, Srr, Zglp1, Lamtor4, Pfdn4, Champ1,
Ripply1, Cdk14, Eif2b5, Pgls, Dnm2, Xaf1, Elmo3, Zkscan17, Heatr5a, St6galnac6, Tex9, Urgcp, Cnpy3, Arhgef40, Dlx1, Sp1, Tfcp2l1, Usf1, Ntan1, Ifi27, Zfp703, Mex3a, Uqcrfs1, Supt6, Gm49342,
Poln, Zfp606, Zfp82, Paxbp1, Emp3, Ssh2, Cavin1, Alg6, Sh2d4a, Cdc5l, Pdcd6ip, Cdc50b, Zfp444, Atad3a, Myo1h, Cd37, Rap1gap, Zbtb1, Irf2, Vps37d, Atp6v1h, Brd3, Rps9, Uqcc4, Emc2,
H2bc4, Tpgs2, Nsl1, Msh5, Slc7a11, Mrps18c, Actn4, Stk38, Cdc14a, Mga, Taco1, Bbs9, Csnk2a2, Rgl2, Nedd4l, Ecscr, Osbpl5, Nisch, Ebna1bp2, Fam110b, Gm10719, Rbm19, Fcho2, Ift52, Fhip2a,
Zfp846, Lztfl1, Nfat5, Trmt6, Wdr25, Qrfp, 1700056E22Rik, Tmx2, Polr2m, Thra, Cbfa2t3, Fip1l1, Pomt1, Tmem268, Bcl2l2, Lims2, Gng10, Arfgef3, Tmod1, Egflam, Sf3b4, Ostf1, Galm, Notch1, Sinhcaf,
Urod, Trim71, Pagr1b, Tsfm, Stag1, Hltf, Prkra, Cbr1, Slc1a4, Ccnd3, Olr1, Zbtb40, Lrrk1, Neil1, Tzmp1, Ctdsp2, Mboat7, Traj32, Dusp16, Akt3, Traf2, Iqch, Snap29, Rasgef1a, Wdr18,
Irf1, Hspa4, Sec61bl, Fam162a, Rffl, Ltbp2, Tas1r1, Odf2, Nedd4, Fbxl18, Kat6a, Rassf3, Usp8, Lig1, Tmbim4, Lsm3, Zfp661, Rap2a, Vcam1, Rcn1, Mthfsd, Cxxc5, Zfp608, Oit3, Hspa4l,
Rab3d, Top3b, Mlx, Zbtb6, Pomt2, Uba2, Nol6, Isg20l2, Aamp, Gm10295, Lrp11, H1f1, Klf3, Pgap4, Ift172, Tgm3, Gmcl1, Mid1ip1, Lrp6, Calu, Cep170b, Tbc1d23, Fbxw2, Tmem208, Serinc1,
Gfus, Insc, Arl15, Slc1a3, Brpf3, Map2k7, Tprkb, Fchsd1, Ak4, Bicdl1, Exoc3, Srsf2, Sox30, Srebf2, Sh3tc1, Celsr3, Rdh14, Snx8, Gm28042, Tfpt, Ca2, Vamp1, Mrpl53, Panx1, Fcf1,
Yju2, Atp1b3, Pls1, Arhgap28, Rpl8, Ripor1, Sdr39u1, Mpzl2, Tgif1, Cblb, Pigc, Lgals1, Tns1, Nxf1, Zfp68, Opa3, Stradb, Polh, Mrto4, Dsp, Sf3a3, Ubap1l, Mkln1, Hmga2, Jcad,
Fbxo42, Dph1, Tmem156, Tmed10, Zfp180, Kri1, Atpaf2, Rnasel, Nup188, Ccdc18, Cd2bp2, Cnih3, Tcte2, Fam107a, Yeats2, Fetub, Cdc27, Capn10, Zfp148, Clca4b, Myo18a, Eepd1, Necap1, Pak1ip1, Mtres1,
Smdt1, Gfra1, Zdhhc2, Taf1d, Dync1i2, Dhrs9, Tafa4, Snai3, Fndc10, Glrx5, Igfbp6, Fli1, Echdc1, Shisal1, Rbm48, Ncaph, Birc2, Wsb1, Rras2, Ccdc14, Kdm4b, Elf1, Fgf23, Zfp518a, Btrc,
Mmp3, Mgarp, Cbln3, Zfp367, Sugt1, Celf5, Bclaf3, Pex5, Rin3, Zc3h3, C2cd5, Snhg11, Spcs2, Cycs, Dffb, Usp42, Asb8, Rnps1, Srd5a1, Zcwpw1, Trpv2, Yap1, Macrod2, Acp2, Mosmo,
Prr23a2, Rab35, Cdh23, Hmces, Klf10, Gja1, Mef2a, Ryr2, Ipo7, Dbnl, Elk4, Triap1, Zbed4, Ube2m, Sanbr, Plin2, Kntc1, Rcan3, Ccdc162, 4930447C04Rik, Ampd2, Pigz, Sc5d, Nras, Gls,
Cd59b, Usp53, Crebl2, Nemp2, Zfp12, Ilf3, Lhx4, Slc29a4, Ddx23, Iars1, Spata17, Antkmt, Appbp2, Gm29427, Dcun1d3, Mrpl30, Mettl25b, Slc35e3, Trib3, Gm7008, Elovl6, Helq, Enc1, Tmod3, Arhgdia,
Galnt13, Nlrp6, Anapc1, Adamts14, Gpr146, Lars2, Aifm1, Dnajb12, Slc35b3, Atad2b, Wdr27, Gprin1, Keap1, Aig1, Abt1, Bms1, Rcor1, Atp6v1d, Psmc5, Ntmt1, Mphosph9, Acot7, Btf3l4, Ndc80, Atp1b2,
Zfp182, Ext1, Gga2, Dennd1a, Spata2, Inafm2, Zbtb44, Tarbp2, Ube2b, Gcnt1, Zfp668, Tmem243, Scn8a, Pan3, Zfp740, Cul7, Srsf10, Cacng1, Pkp1, Marchf8, Rspry1, Kcna4, Tmem192, Pir, Crybg2,
Alkbh4, 4921504E06Rik, Ccn2, Prkci, Rasgrp2, Nop16, Raf1, Meiosin, Rpl29, Prpf38a, Rbm38, Bri3, Tenm4, Gm3625, Pclo, Sec24d, Lekr1, Snd1, Eif2b1, Nlrc3, Man1a2, Arid5a, Ttc13, Selenoi, Ift38,
Fam76a, Eif4ebp2, Rps27a, Phb2, Nufip2, Cenpo, Hint3, Ube2j1, Zbtb34, Fut10, Parva, Gmeb2, Ip6k2, Tti2, Cyb5rl, Nav1, Fancd2os, Comt, Prss12, Serpinb5, Hus1, Fam110c, Lmtk2, Pfdn5, Dusp14,
Ttc7b, Kdr, Nxph4, Pml, Gm867, Lmbr1, Myof, Trub2, Zfp532, Cop1, Rac3, Itpr3, Coa4, Psma4, Gse1, Vps25, Kif24, Pccb, Cnih4, Slc35f3, Tbc1d8, Adra1d, Uhmk1, Kctd10, Msh3,
Tamm41, Sowahc, Cdca8, Nxpe3, Arhgef17, Cdk15, Bin2, Gdi1, Prss46, Tusc3, Vps45, Xrn1, Kdf1, Lman2, Erln, Zfp956, Mtdh, Mterf4, Mrfap1, Gpr108, Cntnap5c, Canx, Adnp2, Cdkn2b, Slc17a9,
Nrros, Dctn2, Slc25a39, Katnal1, Derpc, Gm28308, Nelfa, Ldlrad4, Ube2z, Steap3, Bspry, Rps12, Syde1, Chtf8, Aplf, B4galt1, Noct, Rbbp6, Slc29a3, Cox7a2, Kat5, Itprip, Ubl3, Atp5if1, Serpina3k,
Lrrc59, Ell3, Drc1, Kctd13, Ostm1, Afg1l, Gm527, Mettl22, Lgals3, Mrpl37, Fgl2, Tdrd5, Tubb2a, Bcl2l1, Drg2, Thbd, Ruvbl2, Mrrf, Prr13, Anapc4, Ap1g1, Tmem9b, Prdm4, Zfp953, Idh3b,
Zfp292, Myo10, Vwa5a, Tmigd1, Mrm3, Tmtc3, Nck1, Zscan25, Zfp513, Tmem154, Commd6, Ppm1a, Wnt1, Gpatch4, Apobec3, Ndufc2, Rad9b, Lrrc1, Slc25a28, Atp6v0a2, Zfp93, Map3k12, Cdx1, Cep41, Atg13,
Mtmr3, Cpsf7, Pnp, Coq8b, Gm10549, Ninl, Klhl5, Lypd4, Dnttip2, H3c2, Rab18, Actg1, Dnajc7, Fabp5, Dmtn, Ulk2, Inpp5b, Adam8, Togaram1, Rpl12, Ano4, Abcc5, Smarcd3, Adam5, Ccdc33,
Slc4a11, Rxrb, Fam178b, Tmt1a, Nudt13, Psme3ip1, Bach2, Tigd2, Casp4, Arhgap18, Mcm4, Bdkrb1, B3gnt8, Chst3, Ndufa11, Alyref2, Rab33b, Serpine1, Ifngr1, E2f5, Wipf2, Tacc3, Abcd1, Ciart, Mocs1,
Pvr, Plekhh2, Wbp1l, Plin5, Brf2, Rcc1, Pus10, Ccn4, Pepf, Ccn3, Pip4k2a, Spry4, Ugp2, Ylpm1, Scarb1, Slx4ip, Trir, Rassf1, Cdk5r2, Dlg1, Flnc, Brd1, Gm27021, Xab2, Ptpn4,
Crybg1, Slc35c1, Mettl9, Fdft1, Katnbl1, Abhd5, Samd5, Prc1, Wdr4, Tulp4, Mmp2, Dcph1, Nfatc2, Plekhg5, Cwf19l2, Ate1, Jmjd7, P2ry10b, Zfp36l1, Supt20, LTO1, Ppp2r3a, Rnf114, Cdc42ep1, Osbpl10,
Gypc, Tbx6, Manf, Mtg2, Zfp609, Ubxn1, Bbip1, Palb2, Rhoj, Cyfip1, Lasp1, Ralgps2, Zfp511, Slc35e1, Lipe, Mall, Gpr35, Jak3, Mib1, Alkbh8, Chtop, P4ha1, Psmd13, Cyb5r1, Utp3,
Cdc7, Gorasp2, Dennd6b, Adcy10, Sbk1, Safb, Mrps11, Rrm2b, H2ac11, Rps8, Zfp35, Mcee, Tsr1, Ap4e1, Gm10271, Phactr3, Kcnk2, Rps23rg1, Mpi, Zfp580, Med22, Ppia, Qpctl, Myom2, Lrrc8c,
Atic, Zbtb35, Pld6, Wwp2, Isca1, Cdk12, Wdr77, Mtarc1, Casp9, Cd24a, Clptm1l, A930004D18Rik, Tomm5, Crym, Ptms, Ppfia1, Snx3, Uck2, Cmklr1, Ttll9, Gtf2f2, Arl6, Aldh6a1, Cyp2u1, Znrf2,
Rmc1, Apaf1, Ifih1, Ptbp1, Agpat1, Dnajc25, Fam168a, Naa35, Fbxo45, Slc35d2, Mtnap1, Zfp688, Ube2v2, Naf1, Ppp4r4, Cxcr3, Rcan2, Spaca6, Pik3r2, Msmo1, Cops9, Uchl1, Mon2, Xkr4, Atp5mg,
Mms19, Ppl, Zfp607b, H2az1, Poldip2, Rusc2, Fibp, Yif1a, Pi4k2b, Fam193b, Mobp, Zfp142, Ddost, Cisd3, Mctp2, Cdkn2a, Gpr155, Ubiad1, Nt5c3, Sil1, Pgs1, Pak6, Primpol, Pde7b, Tmem120a,
Ube2e1, Dazap1, Ribc1, Adgra2, Mroh6, Cd109, Apol6, Wdr6, Rala, Gm10717, Zfp426, Efnb2, Zfp384, Tigar, Sh3glb1, Borcs8, Rps15, Ccl20, Krt10, Rps7, Ackr3, Man1b1, Tbkbp1, Nectin3, Rasgrp1,
Ncapd2, P3h4, Rnf44, Usp54, Bcl7b, Caap1, Cask, 4930518I15Rik, Prcc, Lipn, Zdhhc7, Arf4, Nfkb1, Cdc42se2, Cnot10, Plekhm2, Lrrc42, Huwe1, Zfr, S100g, Gm10190, Nyap1, Xkr5, Epb41l3, Idh3g,
Rbm33, Sema6a, Snupn, Anapc11, Mpzl3, Acap2, Eif2s3x, Kcns3, Nploc4, Dcaf1, Zfp280b, Cdc14b, Pdzd2, Tmem127, Rbm17, Gm16253, Serpinb6c, Tcf7l2, Madd, Klhl26, Kif5c, Btbd6, Pofut2, Egln2, Litaf,
Pcdh7, Anapc2, Sema3b, Zgrf1, Prdx4, Micos10, Il22, Phka1, Prdm1, Mrps6, Leo1, Mrpl58, Pals2, Mnt, Krtcap2, Pate2, Tpt1, Rcn3, Nsun3, Ptpn5, Elovl7, Nsmce2, Aco2, Ddi2, Nupr1,
Tmbim6, Col5a3, Col27a1, Camsap1, Emc6, Hnrnpa1, Emb, Cmss1, Klf16, Lonp2, Elmod3, Spn, Snx18, Mtcl2, Thoc2l, Syne3, Ahrr, Snrpc, Nsmaf, Grtp1, Ttc39d, Hdac11, Smndc1, Mfsd6l, Fbxo36,
Asb6, Stxbp2, Rasal2, Plekha4, Spats2l, Ly75, Rpl41, Aasdh, Rpl24, Camkmt, Casc3, Hic2, Irgq, Slc25a51, Dcun1d4, Bhlha15, Ppip5k2, H60b, Sack1g, Ddx27, Ddias, C1qtnf12, Senp5, Gngt2, Psma1,
Siah1b, Tmx1, Ppp1r8, Timp1, Pitpnb, Slc3a2, Nek6, Swi5, Spdye4b, Snrpd3, Baz2b, Chp1, Spcs3, Dek, Mfap3l, Nabp2, Trappc10, Rbm22, Pafah1b1, Ablim3, Taf12, Fut1, Gm5464, Marchf10, Bmpr2,
Tg, Cep63, Sccpdh, Rps20, Lztr1, Fat1, Pcdhga6, Pop5, Nmnat2, Rhebl1, Gtf2e2, Otud3, Dync1h1, Sh3bgrl2, Thap7, Tshz1, Josd2, Spns1, Snx10, Clic5, Dedd, Micall1, Arpc4, Acly, Dusp1,
Otub2, Gm9958, Pkn2, Zdhhc21, Rassf2, Exoc6, Fzd9, Tnk2, Arhgap39, Parpbp, Zfp747l1, Sectm1b, Cdk11b, Cdk5rap1, Rasa3, Setd5, Rnf5, Cct5, Optc, Txndc9, Atosb, Epcam, Sirt7, Polrmt, Tsacc,
Clcn6, Slc16a3, Mrtfb, Tnnt1, Msn, Hbs1l, Whrn, Tfb1m, Timcc, Smc4, Polb, Slc35g2, Gnb2, Ndufs7, Ppp1r36, Gys2, Zfp81, Cd99l2, Fam76b, Isy1, Oas1f, Chpf2, Foxp1, Scyl3, Cpsf1,
Kcnj8, Fgf10, Taf9, Zfp410, Chpt1, Fem1a, Ppp2r5c, Ndufaf4, Rint1, Gas6, Eeig1, Pfkp, Acss2, Slc1a1, Camp, Pheta1, Cav1, Nop53, Crb3, Cacna1c, Uchl5, Hepacam2, Nipal1, Gart, Eef1akmt1,
Eps8l2, Psmd12, Parn, Ergic1, Asphd1, Shc4, Tubgcp2, Etfb, Ephb6, Src, Lrch1, Slc39a3, Acp5, Slc9a8, Eva1c, Pja2, Trp53inp1, Zswim8, Adam19, Polr3a, Shisal2a, Tpm1, Evi5l, Msl3l2, Cxcl1,
Hnrnpdl, Rell2, Triobp, Prnp, Abhd4, Hs1bp3, Klhl36, Schip1, Terf2ip, Slc9a2, Dclk1, Samhd1, Igsf3, Rrp8, Rhbdd2, Cabyr, Il17rc, Htr5a, Fhl3, Mtmr9, Rsbn1l, Atp8a1, Trub1, Imp4, Dmrtc2,
Plag1, Tmprss6, Acot9, Sec22b, Nek4, Pknox1, Frg1, Ankle1, Ap1s1, Vrk3, Bet1l, Lrrc41, Dnajc2, Dok7, Tle6, Ca14, Herc2, Pdzd7, Xrcc6, Mogat1, Nrxn1, Slc52a3, Nek11, Anapc7, Bcorl1,
Vgf, Gtpbp10, Utp25, Tdrd1, Gm43738, Fbxo17, Fam174c, Afdn, Zbtb26, Pmm1, Actr6, Pde4b, Sepsecs, Hspb1, Baz1b, Ppp1r35, Tufm, Cacnb3, Ahdc1, Ttc5, E2f2, Esam, Btbd19, Egr1, Socs7,
Rgl1, Plat, Psmd14, Ykt6, Akr1c18, Septin2, Tbc1d17, Faim, Rabl3, Mcm10, Scamp4, Malsu1, Eif5a2, Hoxa3, Poc5, A830031A19Rik, Ets1, Magi2, Sult4a1, Slc49a3, Atp10a, Prr15l, Dpysl3, AA474408, Mrpl44,
Dctn6, Magt1, B3gnt7, Gtf2b, Spata2l, Ccdc86, Tmem11, Rab1a, Ccdc83, Ddr2, Golga2, Ccdc157, Uspl1, Eif2s1, Xpnpep1, Ccdc13, Aamdc, Kmt5a, Mims1, Mars1, Nsa2, Hyal2, Fkbp8, Ctsz, Rnf149,
Fbxo21, Ighmbp2, Mrps2, Gm15737, Ptpn11, Gpr85, Lingo2, Elovl1, Galr3, Ubap1, Tnfrsf10b, Eif3m, Med12, Srpk1, Shroom3, Slc7a6os, Aph1c, Dgkd, Sdcbp, Stk33, Colgalt1, Rps6ka4, Lcor, Ermp1, Tardbp,
Eef1b2, Ptbp3, Mre11a, Lgalsl, Abcc9, Slc25a16, Tle5, Hexa, Avl9, Ift46, Eef1akmt3, Opa1, Srcap, Cep83, Cisd1, Rph3a, Rbbp8, Coq4, Tmem171, Ocel1, Fblim1, Or10ag60, Tgfbi, Stkld1, Phtf1,
Rnf123, Cyp2w1, Mideas, Sec31a, Emp1, Ndufb5, Tipin, Txnrd2, Ikbke, Lyrm7, Poglut3, Hrct1, Myrfl, Cdan1, Zfp935, Ptges2, Haghl, Pcgf3, Adamtsl5, Tspan8, Rfx1, Alg3, Pnkd, Mdfi, Gnai1,
Add1, Zmiz1, Os9, Wdr5b, Eva1a, Acbd3, Fadd, Lrrc75a, Fbxo31, Rnf8, Mpst, Eif4g2, Tubb3, Tmem100, Rif1, Rpa3, Dohh, Caprin2, Tmem50a, Ramac, Xrcc4, Ldoc1, Rbm4b, M6pr, Ilk,
Zmynd19, Stag2, Armc10, Tns3, Fam222b, F11r, Foxq1, Mtrex, Cfap299, Rraga, Usp30, Prr12, Sh3tc2, Ppfibp1, Sirt2, Lsg1, Mdn1, Nolc1, Sri, Snf8, Ttc7, Pum3, Gm9955, Mcm3ap, Kmt2d,
Hdac10, Rasal1, Traf3ip2, Pmvk, Mlf2, Ubxn11, Washc5, Fbp2, Slit3, Mfge8, Slc35a3, Gpx1, Tm2d2, Sfpq, 3110001I22Rik, Pon3, Tbk1, Lrrc20, Dpf1, Slc1a2, Kpnb1, Ndufv2, Ubash3a, Psmd9, Syngr4,
Top6bl, Cspg5, Sez6, Gins3, Utf1, Ctsq, Pwp2, Larp4b, Pgpep1, Arf6, Dlg5, Kpna4, B930094E09Rik, Ninj1, Nat8l, Gtse1, Myl6b, Blvra, Uba5, Trim59, Rab22a, Cenpp, Sema4b, Dscc1, Fbxw4,
Mllt1, Srek1ip1, Pole, Tbc1d7, H2bc18, Lin7c, Tyw1, Tmem165, Cyp20a1, Cops7b, Akr1c14, Col4a3, Wars2, Hnf4a, Ppp1r3d, Usp3, Ankra2, Slain2, Asb10, Zcchc4, Gpatch8, Irx3, Ogt, Arpin, Ldha,
Siglech, Sap30bp, Lclat1, Axin1, Srrm1, Gm20509, Ube2i, Gtf3c4, Clint1, Zranb1, Kdelr2, Slc7a2, Mob1b, Dlg3, Cryz, Gm10604, Eif4ebp1, Mtmr7, Zfp141, Arhgef25, Creb3, Tnfaip8l1, Nfix, Taf1, Nod2,
Epha2, Rgs17, Tmem128, Prkcsh, Atf4, Cln6, Dennd2c, Gng5, Nobox, Pdlim7, Khnyn, Naa50, Gprc5c, Sdad1, E2f1, Ltbp4, Pnpt1, Utp15, Sema4g, Ugt2b34, Dolk, Pxn, Glis3, Psmg3, Sipa1l2,
Zfp988, Mpp3, Mthfd2l, Mrpl10, Gpcpd1, Chuk, Cct2, Tpd52l1, Cit, Sema6d, Ect2l, Tfeb, Cdk5rap3, Nipsnap3a, Mrpl3, Maf1, Ccdc71, Gm29609, Nlk, Snx25, Styk1, D2hgdh, Rora, Timm13, Fig4,
Kctd12, Tiam1, Ubac1, Aspa, Me2, Cct6b, Mtif2, Ppp1r37, Ncapg, Flvcr2, Gm9925, Scd1, Yrdc, Polr1h, Ormdl1, Gpr176, Mycl, Fus, Pdlim2, Nthl1, Fdx1, Dnajb11, Palm3, Gng12, Map7d3,
Zfp664, Il2rb, Pim3, Rpl22l1, Ptpre, Cyp3a13, Fndc7, Btbd2, Hmg20a, Slc25a29, Wdr33, Ms4a13, Thumpd1, Ddit4, Gbe1, Traf6, Clec2d, Dab1, Relch, Zfp788, Rpusd4, Orc6, Nol10, Nt5dc1, Dhx58,
Paqr3, Mrps18b, Sec62, Mipol1, Zfp597, Bap1, Hey2, Ireb2, Lrrc8a, Cmip, Cradd, Hdhd2, Abca8b, Obsl1, Slc20a1, Slc27a4, Asb3, Pnpo, Taf1b, Cep112, Zfp553, Trdmt1, Uaca, Atp6v1c1, Rpl9,
Gan, Ca3, Arl5b, Ecd, Sertad3, Phf12, Wipi2, Mcm7, Fanci, Larp1b, Llgl1, Glcci1, Micall2, Krt7, Mxi1, Tyw5, Srsf11, Srgap1, Lrtm1, Bbs5, S100a16, Thop1, Cstb, Psen2, Garre1,
Gapdh, Hspa12b, Ube3a, Mylpf, Hps4, Cnot12, Txnl4a, Sclt1, Tfpi, Ikzf5, Snrnp27, Tgfbrap1, Kmt5c, Nr4a3, Psmd6, Ppan, Vasn, Tgs1, Ulbp1, Bcl10, Crispld2, Polr2e, Myh9, Zfand3, Shb,
Slc35f5, Impa2, Sars1, Lpar1, Tppp3, Cnot11, Pigq, Cnep1r1, Mios, Cnot8, Tomm7, Gata1, Dctn1, Cd164, Neu3, Nprl3, Tinf2, Cars1, Crygn, Kcnc3, Secisbp2l, Zfp26, Lrrc73, Igsf8, Ccm2,
Drc11, Cpa6, Wdr13, Ftsj1, Smim7, Thy1, Mrps14, 6330409D20Rik, Cxcl2, Chac2, Ywhab, Qsox1, Fis1, Sall4, Rnaseh2a, Mtfr1l, Saxo2, Ahcyl1, Hnrnpu, Lpp, Leng8, Tbc1d4, Lnpk, Ints3, Ankrd9,
Polr2h, Tmem87a, Polr1a, Alyref, Tlcd3b, Ccr1, Pkn3, Api5, Ino80, Npy4r, Stx12, Rnf32, Tpp2, Plxdc1, Tnfaip2, Trh, Efcab10, Art5, Armcx4, Mplkip, Usp14, Stat3, Cdk5, Cdc16, Agxt,
Ptcd3, Gosr1, Slc39a1, Tom1l2, Hspbap1, Ube2g1, Otub1, Tox4, Spg7, Atg4c, Plod3, Atl2, Ccdc78, Zkscan16, Lrriq4, Rab5b, Sqle, Lrrc51, Rell1, Mylk, Il6st, Tkt, Copz2, Ttll12, Qki,
Ndufa1, Uba3, Ccdc15, Necab2, Dclk3, Atp2c2, Vrk1, Hmgn2, Map9, Gucy1a2, Phf21b, Lig4, Sh2d6, Zc3h12a, Ttc14, Col6a2, Naa60, Slc35f6, Trp53, S100a8, Rest, Kif21a, Drd2, Med17, Extl3,
Celf6, Pou2f1, Gpn1, Pigf, Upf3a, Lipt1, A730061H03Rik, Pom121, Coprs, Sptbn1, Zwilch, Elovl5, Tecpr2, Ubp1, Fdxr, Emg1, Cenpm, Scrt1, Clybl, Crk, Siva1, Hat1, Slc12a4, Capzb, Dus1l,
Dok4, Gatc, Prdm9, Stx7, Chchd6, Qsox2, Nup155, Pigk, Siah2, Arhgef18, Wdr43, Hypk, Ralgds, Gm17268, Slc1a6, Rwdd3, Spata24, Atp2c1, Slc19a2, Spice1, Rhobtb1, Kcnq4, Rccd1, Vps13d, Chst12,
Rock2, Pcnx4, Ccnt2, Riok3, Ppat, Mief2, Dtnb, Clu, Prdx3, Asl, Adipor2, Ebf1, Tmem116, Ap3b1, Wdr62, Mtmr10, Ppp1r7, Gm20458, Dhrs13, Afap1l2, Zbtb3, Lnpep, Lrig2, Nub1, Ppp1r14b,
Aurkaip1, Orc3, Cryzl2, Tapt1, Taz, Mtnd1, Cfap184, Zfp422, Bbc3, Rcn2, Ndufv1, Dbt, Glb1l, Pdia6, Cfap298, Meis1, Lgr6, Sir2l1, Cep57, Tp63, Fzd5, Fam161b, Gpatch2, Rab20, Sphk1,
Prr14, Ggt7, Asph, F8, Slc30a4, P2rx4, Spin1, Gm11032, Rap1gds1, Megf8, Oaf, Myo15b, Ift140, Rtel1, Polr1c, Calhm6, Pcgf1, Rnf24, Snrpd2, Rbl1, Golm1, Irak2, Epb41, Txnrd1, Vps13c,
Cdadc1, Stxbp4, Hbegf, Arsa, Prkab1, Bcr, Tex14, Hnrnpa2b1, Pdk1, Nnmt, Tlcd3a, Panx3, Egf, Arid3b, Slc25a27, Mvk, Rassf6, Dpysl2, Slmap, Deaf1, Cops6, Vps53, Dock7, Klc1, Ippk,
Acad8, Bmp2, Arid4a, Gjc1, Tmub1, Riok2, Ing3, Gtf2h5, Nab1, Maob, Pou4f2, Abhd10, Ppif, Pnpla6, Msrb2, Cyp4b1, Ndufc1, Anapc10, Coro1c, Ccdc38, Rps25, Sbno2, Agbl5, Cuedc2, Sgcb,
Rbks, Psme4, Cfap52, Drc3, Mmp27, Prss35, Tbp, Trbv31, Kirrel1, Rnf113a1, Sco1, Tab2, Cdk9, Zbtb24, Rnf11, Sf3b2, Slc5a4a, Casz1, Trim28, Mrpl39, Abo, Sertad2, Wwp1, C3, Cers2
